# positive regulation of cardiac neural crest cell migration involved in outflow tract morphogenesis

Organism: Gallus gallus
Source: Gene Ontology annotations
Aspect: biological process
Evidence codes: IEA electronic annotation

Any process that activates or increases the frequency, rate or extent of cardiac neural crest cell migration involved in outflow tract morphogenesis.

Genes annotated directly (3):
- BMP4 (bone morphogenetic protein 4): involved in, IEA
- SEMA3C (semaphorin 3C): involved in, IEA
- BMP7 (bone morphogenetic protein 7): involved in, IEA

Identifier: GO:1905312
Synonyms: up regulation of cardiac neural crest cell migration involved in outflow tract morphogenesis; up-regulation of cardiac neural crest cell migration involved in outflow tract morphogenesis; upregulation of cardiac neural crest cell migration involved in outflow tract morphogenesis
Parent terms: is a positive regulation of cell migration; is a regulation of cardiac neural crest cell migration involved in outflow tract morphogenesis
Regulates: positively regulates cardiac neural crest cell migration involved in outflow tract morphogenesis
